# HIST2H2AA3

Organism: Homo sapiens
Source: miEAA, miRTarBase mature

microRNAs (54):
hsa-miR-100-5p, hsa-miR-1276, hsa-miR-1293, hsa-miR-146a-3p, hsa-miR-149-5p, hsa-miR-17-5p, hsa-miR-18a-3p, hsa-miR-193b-3p, hsa-miR-210-5p, hsa-miR-2277-5p, hsa-miR-25-3p, hsa-miR-26a-5p, hsa-miR-27a-3p, hsa-miR-27b-3p, hsa-miR-3127-3p, hsa-miR-320a-3p, hsa-miR-320c, hsa-miR-329-3p, hsa-miR-34a-5p, hsa-miR-362-3p, hsa-miR-363-5p, hsa-miR-424-5p, hsa-miR-425-3p, hsa-miR-4483, hsa-miR-4492,
hsa-miR-4498, hsa-miR-4505, hsa-miR-4749-3p, hsa-miR-4766-5p, hsa-miR-5001-5p, hsa-miR-513a-5p, hsa-miR-552-3p, hsa-miR-5693, hsa-miR-5787, hsa-miR-615-3p, hsa-miR-671-5p, hsa-miR-6745, hsa-miR-6748-5p, hsa-miR-6756-3p, hsa-miR-6756-5p, hsa-miR-6766-5p, hsa-miR-6781-5p, hsa-miR-6822-3p, hsa-miR-7108-3p, hsa-miR-744-5p, hsa-miR-760, hsa-miR-762, hsa-miR-764, hsa-miR-8055, hsa-miR-8057,
hsa-miR-8081, hsa-miR-8485, hsa-miR-92a-3p, hsa-miR-940
